EP400
Homo sapiens, Harmonizome dataset Pathway Commons Protein-Protein Interactions

E1A binding protein p400.  (NCBI Entrez Gene Database, 57634)

Link: http://www.ncbi.nlm.nih.gov/gene/57634
Set type: interacting protein
Association: protein-protein associations from low-throughput or high-throughput protein-protein interaction data
Measurement: association by data aggregation

Genes (827):
NOP56, GOLGA2, STAU1, FHL2, RBPJ, RBMX, XKRX, RPL14, ADAMTS20, HNRNPD, MAGEB10, RPL10, HNRNPK, EIF4ENIF1, G3BP2, EIF4A1, MTDH, CNOT11, H4C6, BICRA, GCDH, DDX17, CTBP1, XPO1, UBB,
HNRNPU, PSMD2, PRKAR1B, SRSF6, SRSF7, RPS6, MZT2B, PSMA3, HDAC1, ZNF121, PALD1, PPP1R3F, RPN2, HSPA5, OPHN1, RBMS2, ZNF541, PSMD4, ATP5MF, MRPL14, POLR3A, GLYR1, HNRNPF, ARID4B, ELFN1,
PSMB4, RPS9, CNTN5, H2AC4, RUNX2, PLA2G4A, RPS12, MIDEAS, ATAD3B, LGALS1, PLEKHH1, HSPD1, UBAP2L, GTPBP4, RIF1, RPL13A, AFAP1, ETV6, PTPN14, RIMS2, MSH2, FANCM, DCAF7, DDX52, ANXA2,
SLC25A10, PELP1, PDLIM4, PSMA7, FAM117A, ILF3, KAT8, DEK, AKAP8L, FAF2, PREX2, PCBP1, KIF12, RAB11FIP5, TRIM28, ACACB, DIP2B, TNR, H2BC14, HNRNPA2B1, PDS5B, ZNF354B, MSH6, RBFA, LCN12,
SBNO2, MAP1A, HOXA10, PSMA1, SEC61A1, DYNLRB1, KPNA4, DKC1, MYO1B, YAF2, EHHADH, TPP1, RPL22, PSME4, H1-5, RSL1D1, MTRF1, ATM, FZR1, CDKN2A, SLIT2, FOXP1, DENND3, KPNB1, PDHA2,
ARID5B, MAP3K5, COPG2, MYL6, RUVBL1, ENAH, PKM, HNRNPA0, IRS4, TXN, GLCCI1, CHCHD3, ACTR6, HNRNPA3, RAG1, EIF4G3, SLC25A12, FOXK1, CYP2U1, DNAJB6, PHF6, H2AZ1, PSMC6, PLOD3, PRKDC,
RPL11, PELO, GNB1, MRPS34, KCNG3, FTSJ3, UQCRFS1, DMAP1, RPL15, CYC1, ERCC3, MAP3K1, ALKBH7, TCF12, PPP2R3B, NPR1, RBBP7, VPS72, RPL8, RPL24, YBX1, ATP5F1B, MARS1, FOXC2, RBM10,
DNAJB12, TNS2, WIPF1, SRSF2, DNAH2, SOX2, IPO13, GEMIN5, ALDH1B1, INO80, NONO, SSBP1, SUCLG1, IQGAP2, KLF10, LBX2, CCT3, SMC2, HSPH1, HNRNPAB, GNL2, H2AC21, CSE1L, LUZP2, ILF2,
ACTG1, SEC11C, SLC25A1, TCP1, CALM1, HNRNPUL1, UBA52, TFAM, ECSIT, FBXW7, ATAD3A, PRP4K, RPL7A, ATP6V1D, ATP1A1, CFL1, HSPA8, ING1, BRWD1, OTUD4, SAMD9L, SQOR, PML, CCN1, AHNAK2,
YWHAE, SCYL2, PRPF6, DYNC1H1, TNPO1, CEP170, GSK3B, SLC25A11, RARS1, H1-3, ERBIN, IL1B, RPS4X, GNB4, SRRM1, IDH3B, RBL2, ZFHX3, HOXB5, PADI2, TKT, CPSF2, MORF4L1, PSMC3, SRPK1,
HECW2, AGPAT1, RFC3, H1-2, ESR1, BCR, NAT10, ST6GALNAC6, RPSA, FBL, DNAJA2, GTF3C3, SKP1, PPIP5K2, H1-1, GABRR1, SRPK2, THRAP3, GPR158, PPT1, DECR1, IQGAP3, CTBP2, UBTF, LGALS7B,
CTPS1, CAVIN1, CCT2, TOP2B, CBFB, CNOT4, MYO9A, RB1, GTF3C4, ARSB, RCN1, UBR2, NDUFAF3, SGO2, RBFOX2, PSMA5, TUBG1, UPF1, PHLDB2, SMTN, BRD10, PSMA2, PTGES2, ARF4, BRD8,
ZC3H7B, NRDC, SH3BP4, DDX54, NAV3, LUC7L3, USP11, TP53, PSMB1, SERPINH1, TRRAP, AP4B1, AIFM2, HIGD1A, NUP93, CLSTN1, SETX, PTGES3, PCBP2, RPL18A, MYC, HMGA1, CLTC, BUB1, TF,
CACNA1G, ABRA, RALGAPA1, PGAM5, ZNF281, HNRNPC, DYNC1LI1, IL16, MYO5C, GFPT1, EP300, CYBA, CCNA2, TPH1, WDR6, ACOT8, TRAK1, RPL5, ATP9A, FBXW8, UBE3C, POLR2B, MAPKAP1, NCOR1, TEX2,
RPS15A, NABP2, P4HA1, C1QBP, BCLAF1, XYLT1, BMAL1, RFX7, EPC2, CDV3, COPG1, YEATS4, H2AC7, ACACA, PSMC4, SIPA1L3, MED12L, UBA1, CCT6A, SRRM2, HACL2, HDAC2, FRMPD4, SNRPD2, CSMD2,
NUP98, DYNLL1, KIF20B, HSPB1, FN1, IPO4, H2AC14, HNRNPA1L2, RPS16, ADIPOR1, SMARCA5, FUS, IGF2BP1, USP10, SUPT16H, PITX2, SDHA, SMC4, HCFC2, RAF1, CDK5RAP2, RPL18, ALDH18A1, USP36, DNAH8,
CSF1, TRIP12, RPS23, DBN1, TROAP, KIAA0232, ABCB7, U2AF2, H3-3A, H1-4, SPATA31H1, AP2M1, TFRC, HNRNPA1, ATP5F1C, DDX47, RPS26, TRAP1, ACTC1, LYAR, TMEM131L, RANBP2, SRCAP, ARFGAP1, AHNAK,
MAX, CALD1, MRGBP, H2AC12, RPL17, U2SURP, UNC45A, MUC5AC, RPL27A, HSPA1B, TMPRSS11A, DIRAS2, CEP55, RPL23A, GTF3C2, NUMA1, POP1, TAF2, FLNB, SYNE1, SPTAN1, LIMS1, TOP2A, AJAP1, FAM53C,
MSH3, PSMA4, ARG1, EIF3I, RPL7, MAP3K7, HMGA2, RPS3, TECR, ACTR2, EPC1, ASS1, TBC1D4, HSD17B4, SNRPD1, SNRNP200, NEK9, RPS13, SARS1, RPS14, WDR36, RBM14, NPM1, NFIL3, CAPRIN1,
PRRC2A, DDX24, DACT1, DDX51, PSMC2, LARP4, RPRD2, DDX1, SLC25A13, AIFM1, HADHB, MYO6, TNFRSF18, LZTS2, DDX50, DDX3X, MYH14, H2AC20, CTR9, NAIP, KPNA2, CLEC11A, TUBGCP2, CREBBP, PPA2,
CAVIN3, AGK, CHAF1B, TRABD2A, DDX21, TUBB6, P3H1, CTNND1, ZMYND11, ETV3, PRKACA, YTHDF2, UTP3, H2AC1, ALPK3, NUP133, UBE2I, LONP1, GSN, CCT4, SQSTM1, MAST4, LMNA, PARP1, H2AC25,
DDX27, NDUFS3, DYRK1B, ING3, RPS27L, MYBBP1A, CCT8, PDLIM7, RPL26L1, MORF4L2, IPO7, TFPT, ASF1A, SMYD4, CCT5, ADNP, WDFY3, NOP2, FZD10, INO80E, JUN, POP4, SDF2L1, RBM39, PRR11,
EXOSC1, BRI3BP, ABCA1, ZNF740, EPB41L5, SKI, FERMT3, DPM1, RUVBL2, DDX5, AASS, ERC1, ZBTB18, ZZEF1, LOX, RPS21, GNL3, YWHAQ, HSPA1L, POLD1, KMT2A, RNF130, EEF1G, NPTX2, H2BC13,
INO80B, MRTFA, OPA1, NOP58, PGD, HACD3, DHX15, PSMD3, SNX19, FMR1, IGF2BP3, FRMD6, RPL4, H2AC6, ATP5PO, INSM1, SMARCC1, BAHCC1, EIF3E, FASTKD1, UBN1, ABCA9, CCM2L, SSR4, SIPA1L2,
TUBA4A, DHX58, NDUFS2, ARL1, RNF169, XRCC5, RRM1, PRG4, MOGS, RPL36A, MMS19, SLC25A5, POLG, ZNF516, HNRNPM, RPN1, CD2BP2, CHD4, HIRA, MKI67, CHTF18, TUBB3, TTC27, OAT, CAPZB,
NUCLEOLIN, DUSP15, RPL10A, ETFA, SPTLC1, ZNF703, LACTB, LRP1B, HNRNPR, NDUFA8, NUP153, ACTN1, SHANK2, ACTB, PPP1CA, MRPL53, RPL36AL, H2AC13, RBBP4, RPL36, NPC1L1, SIPA1L1, CDC26, PLK1, DNAJA3,
ZNF106, LRPPRC, ACTL6A, C4A, MCM4, DHX9, IMMT, PABPC1, MIB1, ANLN, IDH3G, OBSCN, SH3RF1, AKAP11, MCF2L2, HUWE1, HASPIN, NDUFA5, FAM117B, PSIP1, GANAB, FOS, MYO9B, PSMC1, RPS2,
DENND6B, MUC3A, RPS3A, EIF4G1, MYO1C, GNB2, INO80C, ERP44, JUP, KIAA0319, XRCC6, H2AC19, ZNHIT1, QPCTL, G3BP1, MSL3, USP48, SUCLG2, YBX3, HK1, MCM7, PRKAR1A, TOP1, CFAP91, RFC2,
RPLP0, MRPS9, ZNF586, WDR77, RRP12, CTNNB1, TRPM1, CEPT1, ACTR3, CDYL, SRP9, FLNA, RNH1, RPS24, ATP2A2, RUNX1, IGF2BP2, H1-0, XRN1, IPO9, IRAK1, FOSL2, RPL13, SDF4, NCOR2,
SHE, MATN4, RPL3, IQGAP1, LARP1, EED, RBL1, CENPV, ACTR5, HELLS, INTS1, PPP6C, MAP7D1, PSMB3, HSPA9, EWSR1, GTF3C1, RFC5, SMC6, EFTUD2, RPS8, MFHAS1, CKAP4, KALRN, ABCD3,
TBL2, LUZP1, CABIN1, ITGAL, UBC, DNAJB11, DDX20, SHOC2, POLE, NDUFS1, RBM28, GCN1, IDH3A, TSN, TUFM, FOSL1, RFC4, ACTR8, ALAS1, ELP1, BPTF, DDX18, SACS, CALCOCO2, ARHGEF2,
CROCC, RPS20, ZBTB40, GTF2I, RPL19, PHF20, CDC42EP1, PFDN2, TRMT1L, MYH9, XPOT, SRSF1, MAGI1, TCOF1, AKAP8, MRPS22, ABCB1, MYO18A, KARS1, PLOD2, RRP1B, SSR1, DHX30, NFRKB, TRIM21,
TDG, TENM2, YWHAB, CDK1, FANCD2, PTBP1, TMPO, RPL37A, MEAF6, CAMK2D, MYO1D, RNGTT, RPL6, DIMT1, KAT5, SPTBN1, NOMO2, ZC3H18, PSMB5, RPP30, SNRPF, XPO5, POLR2A, RAD50, MCTP2,
DDB1, KANK2
